abnormal internasal suture morphology
Mus musculus, Mouse Genome Informatics, Mammalian Phenotype annotations of single-gene genotypes

any structural anomaly of the cranial suture found between the left and right nasal bones

Identifier: MP:0030195
Parent terms: is a abnormal facial suture morphology

Genes whose perturbation gives this phenotype (1):
- Frem1 (Fras1 related extracellular matrix protein 1): Frem1<bat>/Frem1<bat> PMID:21931569
